# chemical compound accumulation: increased (aspartate(1-))

Organism: Saccharomyces cerevisiae S288C
Source: Saccharomyces Genome Database phenotype annotations

Genes whose perturbation gives this phenotype (157):
- ABF2: null, systematic mutation set PMID:27693354
- ADD37: null, systematic mutation set PMID:27693354
- ADH3: null, systematic mutation set PMID:27693354
- AGP2: null, systematic mutation set PMID:27693354
- AIM39: null, systematic mutation set PMID:27693354
- AIT1: null, systematic mutation set PMID:27693354
- ALD6: null, systematic mutation set PMID:27693354
- ANY1: null, systematic mutation set PMID:27693354
- ARL1: null, systematic mutation set PMID:27693354
- ATP11: null, systematic mutation set PMID:27693354
- ATP12 (ATP synthase complex assembly protein ATP12): null, systematic mutation set PMID:27693354
- ATP19: null, systematic mutation set PMID:27693354
- ATP23: null, systematic mutation set PMID:27693354
- ATP25: null, systematic mutation set PMID:27693354
- AVL9: null, systematic mutation set PMID:27693354
- AVT1 (Avt1p): null, systematic mutation set PMID:27693354
- AVT6: null, classical genetics, nitrogen starvation, increased vacuolar content PMID:20118605
- BGL2: null, systematic mutation set PMID:27693354
- BIO2: null, systematic mutation set PMID:27693354
- CCZ1: null, systematic mutation set PMID:27693354
- CIT1: null, systematic mutation set PMID:27693354
- CIT2: null, systematic mutation set PMID:27693354
- CLC1: null, systematic mutation set PMID:27693354
- CLU1: null, systematic mutation set PMID:27693354
- COA2: null, systematic mutation set PMID:27693354
- COX20: null, systematic mutation set PMID:27693354
- CYC3: null, systematic mutation set PMID:27693354
- DCC1: null, systematic mutation set PMID:27693354
- ECM31: null, systematic mutation set PMID:27693354
- ELO2: null, systematic mutation set PMID:27693354
- ERV14: null, systematic mutation set PMID:27693354
- ERV29: null, systematic mutation set PMID:27693354
- EST3: null, systematic mutation set PMID:27693354
- FMC1: null, systematic mutation set PMID:27693354
- FYV6: null, systematic mutation set PMID:27693354
- GAL1: null, systematic mutation set PMID:27693354
- GEP3: null, systematic mutation set PMID:27693354
- GLO3: null, systematic mutation set PMID:27693354
- GOS1: null, systematic mutation set PMID:27693354
- GRR1: null, systematic mutation set PMID:27693354
- GRX2: null, systematic mutation set PMID:27693354
- GRX7: null, systematic mutation set PMID:27693354
- GTR1: null, systematic mutation set PMID:27693354
- GUP1: null, systematic mutation set PMID:27693354
- HAP5: null, systematic mutation set PMID:27693354
- HBN1: null, systematic mutation set PMID:27693354
- HDA3: null, systematic mutation set PMID:27693354
- IMP2: null, systematic mutation set PMID:27693354
- INH1: null, systematic mutation set PMID:27693354
- IRC19: null, systematic mutation set PMID:27693354
- IWR1: null, systematic mutation set PMID:27693354
- IXR1: null, systematic mutation set PMID:27693354
- KAP123: null, systematic mutation set PMID:27693354
- LST4: null, systematic mutation set PMID:27693354
- MCH5: null, systematic mutation set PMID:27693354
- MCK1: null, systematic mutation set PMID:27693354
- MDM10: null, systematic mutation set PMID:27693354
- MDM34: null, systematic mutation set PMID:27693354
- MEC3: null, systematic mutation set PMID:27693354
- MEF2: null, systematic mutation set PMID:27693354
- MEH1: null, systematic mutation set PMID:27693354
- MET2: null, systematic mutation set PMID:27693354
- MGM1: null, systematic mutation set PMID:27693354
- MHR1: null, systematic mutation set PMID:27693354
- MON1: null, systematic mutation set PMID:27693354
- MRPL10: null, systematic mutation set PMID:27693354
- MRPL16 (mitochondrial 54S ribosomal protein uL16m MRPL16): null, systematic mutation set PMID:27693354
- MRPL36: null, systematic mutation set PMID:27693354
- MRPL7: null, systematic mutation set PMID:27693354
- MRPS5: null, systematic mutation set PMID:27693354
- MRPS8: null, systematic mutation set PMID:27693354
- MSE1: null, systematic mutation set PMID:27693354
- MSS116: null, systematic mutation set PMID:27693354
- MTC5: null, systematic mutation set PMID:27693354
- MTF1 (RNA polymerase specificity factor): null, systematic mutation set PMID:27693354
- NAT1: null, systematic mutation set PMID:27693354
- NBP2 (adaptor protein NBP2): null, systematic mutation set PMID:27693354
- OPT2: null, systematic mutation set PMID:27693354
- PCP1: null, systematic mutation set PMID:27693354
- PEP12: null, systematic mutation set PMID:27693354
- PET123: null, systematic mutation set PMID:27693354
- PET309: null, systematic mutation set PMID:27693354
- PHO80: null, systematic mutation set PMID:27693354
- PKR1: null, systematic mutation set PMID:27693354
- PPA2: null, systematic mutation set PMID:27693354
- PSD1: null, systematic mutation set PMID:27693354
- PTC1: null, systematic mutation set PMID:27693354
- QRI5: null, systematic mutation set PMID:27693354
- RAV1: null, systematic mutation set PMID:27693354
- RBS1: null, systematic mutation set PMID:27693354
- REF2: null, systematic mutation set PMID:27693354
- RER1: null, systematic mutation set PMID:27693354
- RPL21A: null, systematic mutation set PMID:27693354
- RPS17B: null, systematic mutation set PMID:27693354
- RRG1: null, systematic mutation set PMID:27693354
- RRG7: null, systematic mutation set PMID:27693354
- RSM24: null, systematic mutation set PMID:27693354
- RSR1 (Ras family GTPase RSR1): null, systematic mutation set PMID:27693354
- RTF1: null, systematic mutation set PMID:27693354
- RTG2: null, systematic mutation set PMID:27693354
- SAP30: null, systematic mutation set PMID:27693354
- SCH9 (serine/threonine protein kinase SCH9): null, systematic mutation set PMID:27693354
- SEC72: null, systematic mutation set PMID:27693354
- SEH1: null, systematic mutation set PMID:27693354
- SKI3: null, systematic mutation set PMID:27693354
- SKP2: null, systematic mutation set PMID:27693354
- SLM5: null, systematic mutation set PMID:27693354
- SLS1: null, systematic mutation set PMID:27693354
- SLT2: null, systematic mutation set PMID:27693354
- SNF4: null, systematic mutation set PMID:27693354
- SNF5: null, systematic mutation set PMID:27693354
- SOH1: null, systematic mutation set PMID:27693354
- SPC2: null, systematic mutation set PMID:27693354
- SPS1: null, systematic mutation set PMID:27693354
- SRB2: null, systematic mutation set PMID:27693354
- SRB8: null, systematic mutation set PMID:27693354
- TEF4: null, systematic mutation set PMID:27693354
- TOK1: null, systematic mutation set PMID:27693354
- TOM5: null, systematic mutation set PMID:27693354
- TOP1: null, systematic mutation set PMID:27693354
- UGO1: null, systematic mutation set PMID:27693354
- UME6: null, systematic mutation set PMID:27693354
- VAM3 (SNAP receptor VAM3): null, systematic mutation set PMID:27693354
- VAM7: null, systematic mutation set PMID:27693354
- VIK1: null, systematic mutation set PMID:27693354
- VPH1: null, systematic mutation set PMID:27693354
- VPS17: null, systematic mutation set PMID:27693354
- VPS21: null, systematic mutation set PMID:27693354
- VPS35: null, systematic mutation set PMID:27693354
- VPS41 (Vps41p): null, systematic mutation set PMID:27693354
- VPS5: null, systematic mutation set PMID:27693354
- VPS52: null, systematic mutation set PMID:27693354
- VPS63: null, systematic mutation set PMID:27693354
- XBP1: null, systematic mutation set PMID:27693354
- YBR071W: null, systematic mutation set PMID:27693354
- YCL021W-A (uncharacterized protein): null, systematic mutation set PMID:27693354
- YCR006C: null, systematic mutation set PMID:27693354
- YDL172C: null, systematic mutation set PMID:27693354
- YDR524C-B: null, systematic mutation set PMID:27693354
- YER076C: null, systematic mutation set PMID:27693354
- YGL218W: null, systematic mutation set PMID:27693354
- YGR219W: null, systematic mutation set PMID:27693354
- YHR140W: null, systematic mutation set PMID:27693354
- YIL108W: null, systematic mutation set PMID:27693354
- YJL027C: null, systematic mutation set PMID:27693354
- YJR114W: null, systematic mutation set PMID:27693354
- YKL162C-A: null, systematic mutation set PMID:27693354
- YMR031W-A: null, systematic mutation set PMID:27693354
- YMR315W (uncharacterized protein): null, systematic mutation set PMID:27693354
- YNL057W: null, systematic mutation set PMID:27693354
- YNL058C: null, systematic mutation set PMID:27693354
- YNL170W: null, systematic mutation set PMID:27693354
- YOR1: null, systematic mutation set PMID:27693354
- YOR199W: null, systematic mutation set PMID:27693354
- YPL062W: null, systematic mutation set PMID:27693354
- YPL229W: null, systematic mutation set PMID:27693354
- YPT7: null, systematic mutation set PMID:27693354

Parent terms: is a chemical compound accumulation: increased
